Relations of Homo sapiens EPB41 in MSigDB transcription factor motif sets, through Pathway Commons

EPB41 has its expression controlled by ATF2; ATF3; ATP12A; CREB1; E4F1; GTF2A1; GTF2A2; HLF; JUN; LMO2; MAX; MEIS1; MYB; MYC; MYCN; NFIL3; SMAD3; SP1; TCF3; XBP1; ZEB1.